Organism: Homo sapiens
Source: Harmonizome dataset GAD Gene-Disease Associations
Set type: disease
Association: gene-disease associations curated from genetic association studies
Measurement: genetic association by data aggregation from genome-wide association and other genetic association studies

Genes (8):
IFNG IFNGR1 IFNGR2 IL10 IL12RB1 IL4 IL4R MX1

Gene set: panencephalitis, subacute sclerosing
disease cluster belonging to disease group neurological (Genetic Association Database)
